neural fold elevation formation
Canis lupus familiaris, Gene Ontology annotations

The process in which the lateral borders of the neural plate begin to migrate upwards to form the neural folds, caused by the proliferation of the underlying mesoderm.

Identifier: GO:0021502
Parent terms: is a anatomical structure formation involved in morphogenesis; part of neural fold formation
Aspect: biological process
Evidence codes: IEA electronic annotation

Genes annotated directly (1):
- BMP7 (bone morphogenetic protein 7): involved in, IEA
